Organism: Danio rerio
Source: Alliance of Genome Resources disease annotations
Evidence codes: IC inferred by curator; IEA electronic annotation

Associated genes (1):
- ddx11 (DEAD/H-box helicase 11): implicated, IC PMID:26089203 | implicated via orthology, IEA based on CHL1 (Sce), DDX11 (Hsa)

Disease: Warsaw breakage syndrome
A syndrome mainly characterized by severe congenital microcephaly, growth restriction, and sensorineural hearing loss due to cochlear hypoplasia and that has material basis in homozygous or compound heterozygous mutation in the DDX11 gene on chromosome 12p11.
Identifier: DOID:0060535
Synonyms: WABS
Parent terms: is a autosomal recessive disease; is a syndrome; is a Chromosome Breakage
